19965622-TableS2b
Homo sapiens, Harmonizome dataset GeneSigDB Published Gene Signatures

Study: PMID:19965622
Link: http://genesigdb.org/genesigdb/signaturedetail.jsp?signatureId=19965622-TableS2b
Set type: PubMedID
Association: gene-PubMedID associations by PubMedID of publication reporting gene signature
Measurement: association by data aggregation

Genes (55):
ACAP2, APBB2, APOD, ASAP2, CALD1, CCNG2, CD164, CDH5, CEP57, DARS1, FKBP1A, GCC2, GNS, HLA-C, IDS, LYPLA1, MAP1S, MBIP, MEF2A, NDFIP1, NID1, PECAM1, PKN2, PLD1, PPM1B,
PPP1R2, PRKD3, PUM2, QKI, RAB7A, RAD21, RANBP9, REST, RHEB, RHOBTB1, SCARB2, SCP2, SEC24D, SEPTIN10, SHC1, SMAD4, SMC3, SNAP23, SOS2, SOX4, SP2, STAU1, STXBP3, SYDE1, TANK,
TIA1, UBE2E3, WWTR1, YES1, ZMYND11
